Set: Human adenovirus 66 19.3 kDa MHC class I antigen-binding glycoprotein precursor (gene: E3)
Species: Homo sapiens
Database: Enrichr library Virus-Host PPI P-HIPSTer 2020
Set type: human proteins that interact, or are predicted to interact, with a virus or viral protein
Resource: http://phipster.org/

Genes (19):
- ARHGEF4 (Rho guanine nucleotide exchange factor 4)
- B2M (beta-2-microglobulin)
- BAG3 (BAG cochaperone 3)
- CD8A (CD8 subunit alpha)
- EP300 (EP300 lysine acetyltransferase)
- ESR1 (estrogen receptor 1)
- FN1 (fibronectin 1)
- GRB2 (growth factor receptor bound protein 2)
- ITGA4 (integrin subunit alpha 4)
- KIR3DS1 (killer cell immunoglobulin like receptor, three Ig domains and short cytoplasmic tail 1)
- LILRB1 (leukocyte immunoglobulin like receptor B1)
- LILRB2 (leukocyte immunoglobulin like receptor B2)
- SMAD3 (SMAD family member 3)
- SRC (SRC proto-oncogene, non-receptor tyrosine kinase)
- STAT1 (signal transducer and activator of transcription 1)
- STAT3 (signal transducer and activator of transcription 3)
- TERF1 (telomeric repeat binding factor 1)
- TERF2 (telomeric repeat binding factor 2)
- VCAM1 (vascular cell adhesion molecule 1)
